Brain disease
Homo sapiens, Enrichr library Jensen DISEASES

Set type: genes associated with a disease
Resource: http://diseases.jensenlab.org/

Genes (77):
- OLIG2 (oligodendrocyte transcription factor 2)
- FABP3 (fatty acid binding protein 3)
- TYMP (thymidine phosphorylase)
- APP (amyloid beta precursor protein)
- GALC (galactosylceramidase)
- MAPK8 (mitogen-activated protein kinase 8)
- SLC19A3 (solute carrier family 19 member 3)
- INS (insulin)
- EIF2B2 (eukaryotic translation initiation factor 2B subunit beta)
- GDNF (glial cell derived neurotrophic factor)
- CRP (C-reactive protein)
- IL6 (interleukin 6)
- SLC6A3 (solute carrier family 6 member 3)
- APOE (apolipoprotein E)
- CD79A (CD79a molecule)
- JUN (Jun proto-oncogene, AP-1 transcription factor subunit)
- MAPT (microtubule associated protein tau)
- TF (transferrin)
- TREX1 (three prime repair exonuclease 1)
- SAMHD1 (SAM and HD domain containing deoxynucleoside triphosphate triphosphohydrolase 1)
- PARK7 (Parkinsonism associated deglycase)
- AKT1 (AKT serine/threonine kinase 1)
- IL1B (interleukin 1 beta)
- ALB (albumin)
- TP53 (tumor protein p53)
- AVP (arginine vasopressin)
- DRD2 (dopamine receptor D2)
- BRD4 (bromodomain containing 4)
- AIF1 (allograft inflammatory factor 1)
- MLC1 (modulator of VRAC current 1)
- SURF1 (SURF1 cytochrome c oxidase assembly factor)
- GFAP (glial fibrillary acidic protein)
- HSPA4 (heat shock protein family A (Hsp70) member 4)
- NOS3 (nitric oxide synthase 3)
- AP5B1 (adaptor related protein complex 5 subunit beta 1)
- RANBP2 (RAN binding protein 2)
- HCRT (hypocretin neuropeptide precursor)
- PTGS2 (prostaglandin-endoperoxide synthase 2)
- FA2H (fatty acid 2-hydroxylase)
- SNCA (synuclein alpha)
- TNF (tumor necrosis factor)
- SYP (synaptophysin)
- SLC26A5 (solute carrier family 26 member 5)
- RTN4 (reticulon 4)
- MAPK14 (mitogen-activated protein kinase 14)
- NOTCH1 (notch receptor 1)
- SNAP25 (synaptosome associated protein 25)
- F3 (coagulation factor III, tissue factor)
- VLDLR (very low density lipoprotein receptor)
- CDK5 (cyclin dependent kinase 5)
- MAOB (monoamine oxidase B)
- EIF2B5 (eukaryotic translation initiation factor 2B subunit epsilon)
- PRNP (prion protein (Kanno blood group))
- HEXA (hexosaminidase subunit alpha)
- IGF1 (insulin like growth factor 1)
- NOS1 (nitric oxide synthase 1)
- ENO2 (enolase 2)
- ATXN2 (ataxin 2)
- ETHE1 (ETHE1 persulfide dioxygenase)
- EPO (erythropoietin)
- MAP2 (microtubule associated protein 2)
- TLR4 (toll like receptor 4)
- MBP (myelin basic protein)
- ICAM1 (intercellular adhesion molecule 1)
- SUOX (sulfite oxidase)
- DNTT (DNA nucleotidylexotransferase)
- TH (tyrosine hydroxylase)
- NGF (nerve growth factor)
- REN (renin)
- FMR1 (fragile X messenger ribonucleoprotein 1)
- S100B (S100 calcium binding protein B)
- BCS1L (BCS1 ubiquinol-cytochrome c reductase complex chaperone)
- WDTC1 (WD and tetratricopeptide repeats 1)
- FGF14 (fibroblast growth factor 14)
- PRL (prolactin)
- CXCL8 (C-X-C motif chemokine ligand 8)
- CASP3 (caspase 3)
